Organism: Homo sapiens
Source: Harmonizome dataset GO Biological Process Annotations 2015
Set type: biological process

Genes (8):
NPM1, NUBP1, CHMP2A, TRIM37, CDK5RAP2, TMEM67, CCNF, BRCA1

Gene list: negative regulation of centrosome cycle
Any process that stops, prevents, or reduces the frequency, rate or extent of the centrosome cycle. (Gene Ontology, GO_0046606)
Link: http://amigo.geneontology.org/amigo/term/GO:0046606
